regulation of signal transduction
Candida dubliniensis CD36, Gene Ontology annotations

Any process that modulates the frequency, rate or extent of signal transduction.

Identifier: GO:0009966
Parent terms: is a regulation of cell communication; is a regulation of signaling; is a regulation of response to stimulus
Regulates: regulates signal transduction
Child terms with annotated genes: regulation of G protein-coupled receptor signaling pathway (2); positive regulation of signal transduction (17); negative regulation of signal transduction (30); regulation of intracellular signal transduction (46); regulation of glucose mediated signaling pathway (5)
Aspect: biological process
Evidence codes: IEA electronic annotation

Genes annotated directly (2):
- CD36_41580 (uncharacterized protein): acts upstream of or within, IEA
- CD36_42730 (uncharacterized protein): acts upstream of or within, IEA

Further genes annotated to more specific terms (49):
CDC28, RGD1, GLC7, CHK1, PTP3, MOB1, RTS1, CD36_15810, SEC7, MKK2, PDE1, GEA2, CDC14, CD36_34270, RHO2, BUB2, CSC25, CDC55, PTP2, IPL1, CD36_73140, RHB1, PKC1, TPD3, CD36_71910,
RPS23A, CD36_60210, CD36_08050, GCN2, TDH3, CDC5, RAD6, PTC1, SSK1, GCN3, CMK2, CD36_35350, CST20, SCH9, PDE2, MKC1, CD36_26130, OFD1, ASC1, CD36_63610, CD36_04530, TSC2, RAS1, SNF1
